Factor: Zkscan1 (zinc finger with KRAB and SCAN domains 1)
Species: Mus musculus
Database: ChIP-Atlas target genes
Method: ChIP-seq peaks within 1 kb of the transcription start site, averaged over public experiments; at most 1,000 genes are listed

Genes ranked by mean peak score (1000):
Zfp458, Itga10, Proser1, Nhlrc3, Mier2, Lyrm9, Cnot8, Fbxo9, Cilk1, Ube2l3, Mprip, Zfp236, Scly, Slc25a36, Arl14ep, Zfp58, Tgif2, Iqcc, Atxn2, Sec22b, Gna11, Unk, Ppp2r3a, S1pr2, Slc39a3,
Wasf2, Acyp1, Aldoa, Zfp282, Plekha7, Rfx2, Ino80d, Dhrs7, Cops8, Acadvl, Septin9, Zfp746, Lypla2, Pou2af1, Snx12, Sh3bp1, Macroh2a1, Elavl1, Synrg, Khk, Brap, Lmnb1, Etv6, Kmt2a, Oasl1,
Ccdc88b, Spryd3, Ssbp1, Cyrib, Map2k6, Hinfp, Cdk2ap1, Itpk1, Rmnd1, Dcph1, Tob2, Grm2, Ube2f, Ccdc124, Phc1, Sdhc, Mpz, Cltc, Zdhhc20, Stard4, Vcf2, Lpin1, Zfp553, Sh3pxd2a, Tsc2,
Nthl1, Heg1, Zfp87, Tmco4, Ptgr2, Mrpl30, Mitd1, Gm10778, Ankrd11, Ldlrad4, Ddx39a, Ccnd3, Ube2h, Sspn, Ly6a, Hpcal1, Derl3, Iqcf4, Mgst3, Ugt1a7c, Kdm4d, Cwc15, Mtf2, Xrra1, Spcs2,
Csf2ra, Ccdc63, Ogt, Micu2, Tyro3, Bri3bp, 1700122O11Rik, Scp2, Mrpl10, Lrrc46, Tpcn1, Drc10, Parl, Prpf19, Trnt1, Ankrd27, Yipf2, Timm29, Mzb1, Zfp219, Sh3bgrl, Dapk3, Ltbp4, Gm7932, Itpkb,
Uqcc5, Kmt2d, Trmt2a, Ranbp1, Pcbp2, Ncapg2, Erlin2, Psmb6, H2-Ob, Fcrla, Ptpn3, Zdhhc5, Med6, Ncf4, Gab2, Psma2, Mrpl32, Bicdl2, Ccdc71, Eif4e, Washc3, Tmed8, Samd15, Mapk7, Pus7l,
Irak4, Dpp7, Gnb2, Mbtps2, Bmf, Msi2, Psap, Ly6c2, Psmd3, Nr1h2, Cd84, Trim14, Rhof, Mrpl27, Eme1, Higd1a, Lpcat1, Dusp7, Haus5, Nat10, Ccdc88a, Pafah2, Stard9, Dnal4, Adam22,
Adnp, Zfp341, Zfp513, Ggt1, Poll, Dpcd, Ctnnb1, Asb1, Nfxl1, Unc119, Mtmr12, Plpp3, H2-L, H2-D1, Dffb, Cep104, Rptor, Sumf2, Slc35b1, Ephx2, Yars1, S100pbp, Ing4, Ctse, Cmtm4,
Lamtor3, Npnt, Rhod, Itpripl2, Slc17a9, Dhx16, Slu7, Cox14, Ap1g1, Pbk, Rab35, Myo10, Lsp1, Asb6, Palb2, Dctn5, Atxn2l, Hexim2, Zfp691, Znhit3, Tram1, Paip1, Atg2a, Stx6, Zbtb40,
Tmem25, Slc41a2, Tpp1, Zfp579, Nup153, Taf13, Srsf1, Oxld1, Ccdc137, Spa17, Siae, Ly6c1, Pttg1, Drc2, Mrpl12, Mcur1, Ccdc57, Ing3, Txnl4b, Gnas, Dhx38, Haspin, Cxcr5, Kat8, Drg2,
Abl1, Fbxo10, Tafa2, Epn1, Rpl27, Arhgef19, Nbeal2, Pms1, Ormdl1, Ist1, Calm1, Frat1, Zfp433, Gm32687, Nt5dc2, Spsb3, Nubp2, Chmp2a, Mien1, Nccrp1, Ube2j2, Slc67a1, Fam149b, Ecd, Snrnp70,
Ubb, Utp14a, Rpl35a, Iqcg, Ak3, Calm3, Adck1, Dhx33, Scrib, Cbfa2t2, Ncln, Asmt, Gabpb2, Dynlt5, Rps26, Ppp2r5c, Agbl5, Wtap, Qsox2, Vps29, Rad9b, Avil, Tmem42, Sstr3, Nup133,
Taf6, Cnpy4, Rps15a, Ddx20, Secisbp2, Gabarap, Ess2, Tcam1, Mtrnr2l7, Vps51, Tbl1xr1, Map4k1, Eif3k, Cog7, Tcea2, Snapc5, Slc9a1, Rmi1, Hnrnpk, Zfat, Defb30, Ccdc97, Hsp90ab1, Scamp3, Rfxank,
Mef2bl, Dph7, Borcs8, Zfp395, Dnajc21, Tubgcp6, Stx18, Tmem176b, Tmem176a, Rps29, Pim1, Zfp128, Rad23a, Hax1, Glo1, Kpna3, Thg1l, Cass4, Zmynd19, Luc7l2, Asxl2, H4c14, Vps72, Virma, Rpl9,
Lias, Brd10, Rdm1, Pla2g12a, Zfp672, Zfp438, Sh3bp5l, Usp16, Dynlt4, Zswim3, Acot8, Gigyf2, Dock10, Sqstm1, Ap3s2, Ubr4, Pomt1, Tsc1, Snrpc, Tcf12, Zfp560, D8Ertd738e, Mrpl1, Kdelr1, Polr3e,
Fbxo31, Tex14, Klhl20, Edc4, Plcxd1, Eef2k, Taco1, Cwc25, Wdr5b, Sh3glb1, H4c3, Dus1l, Cdc6, Trnau1ap, Mkrn1, Gtf2i, Aacs, Thumpd3, Zfp809, Ndufaf1, Sap30, Ywhag, Cbr4, Kdm5b, Nlk,
Wdfy1, Samd9l, Nme1, B2m, Mrpl44, H2-Aa, Vps28, Syne1, Psmb3, Tmem242, Gatd1, Epc1, Mrpl58, Mrpl3, Zfp523, Tmpo, Mrps31, Ppil3, Nif3l1, Mrpl39, Smg8, Cdk5, Dph1, Tnpo2, Ccdc107,
Slc43a2, Chordc1, Ddx52, Clasp1, Prmt5, BC003965, Ercc6l, Wdr37, Tedc1, Kpna2, Stmp1, Urod, Hectd3, Eapp, Smurf2, Ppil4, Ankrd40cl, Polr1b, Pigk, Mrpl4, Adamts10, Faap100, Cfap418, Qtrt2, Ccdc191,
Gtf3c6, Get1, Zfpl1, Cdca5, Rrp36, Kdm5c, Mrpl53, Kctd5, H2-DMb1, H2-Q4, Nudt14, Gdi2, Tmx3, Pus10, Polg2, Unc5b, Rlf, Ddx56, Akt2, Lars2, Kansl3, Kdm8, BC107364, Pelp1, Cimap2,
Fbxw10, Agtrap, Tti2, Nelfa, Fnta, Rad51c, Ptpn6, Klhdc4, 2610318N02Rik, Kcnn4, Cfap298, Ankrd40, Aaas, Tonsl, Rex1bd, Cd2bp2, Mrps18c, Kmt5b, Helq, Nbr1, Brca1, Ap4e1, Stx16, Ube2b, Trap1,
Tnfrsf26, Ppp4r1, Mtg1, Fgd3, Zfp444, Zc3hc1, Nup54, Alkbh7, Gm13290, Gm13289, Gm13288, Gm13285, Exosc6, Chid1, Rbm17, Hspe1, Hspd1, Clcn4, Scfd1, Fam20a, Dhrs13, Ambra1, Mtif3, Tefm, Psmf1,
Atp5mj, Snrnp27, Naa25, Rps19bp1, Nvl, Gnat2, Tedc2, Tars2, Med27, Slc25a20, Rpl5, Larp4, Dnajc15, Rgl2, Ube2z, H2-Q9, H2-Q7, Amdhd2, Ube2i, Sf3a3, Acp2, Ppp2r3d, Ints5, B9d1, Tma16,
Smc3, Fam185a, Ccdc146, Mrps15, Dpy19l4, Atp2b4, Frg1, Atad2, H2-Eb1, Ncbp3, Klhdc2, Eif5a, Cpq, Fadd, Rad54l2, Ino80c, Grcc10, Socs5, Frg2f1, Foxj3, Mef2a, Klf1, Hectd1, Gtf2h3, Eif2b1,
Ciao3, Alyref2, Trub2, Trp53rka, H2-K1, Zfp101, Nuf2, Med23, Tmem18, Rac2, Gps2, Smg7, Nceh1, Dhx8, Poldip3, Kif2c, Pten, Ahi1, Tatdn2, Fem1b, Dnajb12, D5Ertd579e, Ufc1, Nup214, Noc4l,
Mroh3, Inhbe, Gprc5b, Ddx51, Usp30, Ctnna3, Ciz1, Tchp, Nipbl, Lgi3, Ino80b, Zfp653, Sema4a, Ptcd1, Peli1, H4c18, Cpsf4, Slc33a1, Mr1, 2310033P09Rik, Rsrc2, Rnf7, Notch2, Kntc1, Hsd17b12,
Adprs, Tex22, Tbcd, Syde2, Fkbp7, Cox18, Mccc1, Rhbdf1, Eif3g, Atg7, Rnf135, Mrps23, Isy1, Abcb6, Tmem143, Syngr4, Rbm42, Krr1, Fbxl15, Wdr36, Bloc1s5, Ankfy1, Rab11a, Pim3, Ndufs7,
Tcf3, Mzf1, Actr8, Cstpp1, Tubd1, Rps6kb1, Nfatc2ip, Tmem98, Rad51ap1, Prcc, Ndufa12, Dcp1a, Ferry3, Fra10ac1, Gpam, Phf12, Eral1, Cd180, Uspl1, Rps10, Exosc4, Mlip, Mat2b, Chac2, 5730455P16Rik,
Zfp869, Tysnd1, Armh3, Nfx1, Mrpl34, Tusc2, Cd164, Snrpd3, Nsfl1c, Gucd1, Atp1b2, Tut1, Rsrc1, Rnf166, Ermp1, Ctu2, Ulk2, Tsfm, Ssrp1, Erdr1x, Cstf1, Aurka, Ace, Trp53rkb, Tcea1,
H4f16, Gtf3c3, Tyw1, Sar1b, Samsn1, Pik3c3, Otogl, Cpsf1, Ccar2, Antkmt, Rrp1, Cenpu, Tomm20, Pemt, Tmem229b, Sacm1l, Rfx5, Ccnc, Atp5mc2, Tmem101, Thoc5, Zbtb17, Kmt2c, Btn2a2, Selenoh,
Nop58, Mynn, Ints13, Fgfr1op2, Ehbp1, Dnajc18, Dhx58, Wdr24, Vps13d, Arrb2, Tjp3, Rangap1, Nras, Wrap53, Trp53, Prrg2, Nosip, Nfkbil1, Atp6v1g2, Pcid2, Cul4a, Cdk5rap1, Smarcc2, Shmt1, Rbbp5,
Gtf2h2, Tnfsfm13, Tnfsf12, Mrpl48, Lrrc59, Dnpep, Zfp606, Irgq, Dnlz, Dapp1, Cryba2, Ccng2, Zc3h6, Opa1, Lsg1, Aptx, P2rx3, H4c11, Coq3, Srcin1, Nr1d1, Fbxw8, Ssna1, Anapc2, Zbp1,
Gna15, Cstf2t, Zwilch, Rpl4, Inpp5e, Hexim1, Eif3f, Tcof1, Gosr1, Rrm1, Ndufs3, Kbtbd4, H4c9, Ttc5, Tspan32, Spty2d1, Trub1, Timm22, Rangrf, Gspt1, Dnajc11, Angel1, Ado, Zmpste24, Wdr27,
Ube2d2a, Rita1, Mrpl21, Ighmbp2, Ddx54, Cox5b, 1600012H06Rik, Pcm1, Kifc5b, Sp2, B3galt4, Atg16l1, Akirin2, Agk, Urm1, Spag7, H4c8, Zfp457, Gorasp2, Fhl3, Ap1m1, Znfx1, Srrm1, D2hgdh, Sp140l2,
Uchl5, Slc35b2, Sil1, Ro60, Man2c1, Cnpy3, Bank1, Uba7, Tmem191, Mrpl20, Kdm3a, Stk38l, Prr12, Pdcd4, Gm13276, Cops4, Atp5mc3, Tcte3, Dynlt2a2, Dynlt2a3, Erlec1, B4galt7, Asb3, Acp6, Vps45,
Hemk1, Eif3d, Rbm34, Pop4, Anapc5, Zfp607b, Slc39a13, Slc19a3, Map3k10, Ubap2l, Sec13, Lgals1, Knl1, Ltap1, Ndufa6, Ddx1, Sphk2, Rpl18, Irf9, Fam174c, St6galnac4, Sra1, Rpl41, Ptpn21, Pafah1b1,
Hnrnph1, Golga3, C1qbp, Pigv, Phf11b, Ly6i, Dnttip2, Ap2m1, Tfap4, Psma3, Pcdh1, Ifnz, Cdk5rap3, Arl6ip4, U2surp, Pex3, Adat2, Setdb1, Serpinb9, Mettl25, Guf1, Dhrs7b, Ccdc59, Tssk6, Ndufa13,
Man1b1, Zpbp, Zc3h10, Smarca2, Rtp4, Rhobtb2, Rap1a, Npas4, Hif3a, Eci1, Psmg1, Afg2a, Nudt6, Gm13283, Zfp518a, Pdcd5, Atat1, Sppl2b, Runx1, Map2, Wdr45b, Rpl17, Trim26, Srrm2, Emc7,
Chmp6, Ccng1, Pkp1, Kpnb1, Zbtb11, Utp3, Tmem156, Tbck, Kdm4c, Hspa4, Dock2, Aimp1, Zscan18, Trim30a, Rbsn, Prkag1, Pigo, Ndufc2, Miga2, Dusp13, Rbbp7, Gadd45b, Rbm4b, Ncbp2, Cnot1,
Cep164, Ncbp2as2, Wdr70, Vcl, Mrpl9, Cnot10, Kat2a, Fmc1, Fahd2a, Chd8, Pgs1, H2ac25, Exoc2, Cyba, Sirt6, Polr2k, Ankrd24, Sh3tc1, Megf8, Hlcs, Ints12, Gtf2b, Gstcd, Ermardl1, Esyt2,
Ermard, Commd2, Mapk3, Dhps, Aasdh, AU041133, Vps25, Fancd2, Emc3, Ccdc174, Vamp4, Rbm28, Pwp2, Ly6g, Krtap10-30, Galk2, Cops2, BC051142, Riok1, Myg1, Cct4, Cage1, Emc4, Eif3c, Dbi
